Organism: Mus musculus
Source: Enrichr library Allen Brain Atlas 10x scRNA 2021
Set type: marker genes of a cell type
Resource: https://portal.brain-map.org/

Up-regulated or higher (95):
- A830036E02Rik (RIKEN cDNA A830036E02 gene)
- Abcd3 (ATP-binding cassette, sub-family D member 3)
- Agfg1 (ArfGAP with FG repeats 1)
- Akap17b (A kinase anchor protein 17B)
- Ankrd34c (ankyrin repeat domain 34C)
- Ap2s1 (adaptor-related protein complex 2, sigma 1 subunit)
- Ap3m2 (adaptor-related protein complex 3, mu 2 subunit)
- Arrb1 (arrestin, beta 1)
- Asph (aspartate-beta-hydroxylase)
- Atp11b (ATPase, class VI, type 11B)
- Atpaf1 (ATP synthase mitochondrial F1 complex assembly factor 1)
- Auh (AU RNA binding protein/enoyl-coenzyme A hydratase)
- B3glct (beta-3-glucosyltransferase)
- Ccdc107 (coiled-coil domain containing 107)
- Ccdc12 (coiled-coil domain containing 12)
- Csdc2 (cold shock domain containing C2, RNA binding)
- Cyp4x1 (cytochrome P450, family 4, subfamily x, polypeptide 1)
- Dnajc15 (DnaJ heat shock protein family (Hsp40) member C15)
- Dtl (denticleless E3 ubiquitin protein ligase)
- Efnb2 (ephrin B2)
- Epha10 (Eph receptor A10)
- Extl3 (exostosin-like glycosyltransferase 3)
- Fam163b (family with sequence similarity 163, member B)
- Fbxo34 (F-box protein 34)
- Fyb2 (FYN binding protein 2)
- Gm10605 (predicted gene 10605)
- Gng4 (guanine nucleotide binding protein (G protein), gamma 4)
- Golim4 (golgi integral membrane protein 4)
- Gpr137c (G protein-coupled receptor 137C)
- Gpr26 (G protein-coupled receptor 26)
- Gpx1 (glutathione peroxidase 1)
- Hip1 (huntingtin interacting protein 1)
- Hmbox1 (homeobox containing 1)
- Hs3st1 (heparan sulfate (glucosamine) 3-O-sulfotransferase 1)
- Jpt1 (Jupiter microtubule associated homolog 1)
- Kcns2 (K+ voltage-gated channel, subfamily S, 2)
- Kctd17 (potassium channel tetramerisation domain containing 17)
- Kif21b (kinesin family member 21B)
- Lhfpl3 (lipoma HMGIC fusion partner-like 3)
- Limd2 (LIM domain containing 2)
- Lrrtm1 (leucine rich repeat transmembrane neuronal 1)
- Mapk3 (mitogen-activated protein kinase 3)
- Mat2b (methionine adenosyltransferase 2 non-catalytic beta subunit methionine)
- Mcrs1 (microspherule protein 1)
- Mgst3 (microsomal glutathione S-transferase 3)
- Mrpl12 (mitochondrial ribosomal protein L12)
- Myo16 (myosin XVI)
- Nab1 (Ngfi-A binding protein 1)
- Nacc2 (nucleus accumbens associated 2, BEN and BTB (POZ) domain containing)
- Nek6 (NIMA (never in mitosis gene a)-related expressed kinase 6)
- Neo1 (neogenin)
- Nfu1 (NFU1 iron-sulfur cluster scaffold)
- Nipal2 (NIPA-like domain containing 2)
- Nipal3 (NIPA-like domain containing 3)
- Pacsin3 (protein kinase C and casein kinase substrate in neurons 3)
- Pkib (protein kinase inhibitor beta, cAMP dependent, testis specific)
- Plcxd2 (phosphatidylinositol-specific phospholipase C, X domain containing 2)
- Pmm1 (phosphomannomutase 1)
- Ppfibp1 (PTPRF interacting protein, binding protein 1 (liprin beta 1))
- Ppp1r1b (protein phosphatase 1, regulatory inhibitor subunit 1B)
- Prcp (prolylcarboxypeptidase (angiotensinase C))
- Prelid1 (PRELI domain containing 1)
- Prmt6 (protein arginine N-methyltransferase 6)
- Ptpro (protein tyrosine phosphatase receptor type O)
- Rab5if (RAB5 interacting factor)
- Reep2 (receptor accessory protein 2)
- Retreg1 (reticulophagy regulator 1)
- Rgs3 (regulator of G-protein signaling 3)
- Rhobtb2 (Rho-related BTB domain containing 2)
- S100pbp (S100P binding protein)
- Scube1 (signal peptide, CUB domain, EGF-like 1)
- Sdc3 (syndecan 3)
- Sdccag8 (serologically defined colon cancer antigen 8)
- Sema6a (sema domain, transmembrane domain (TM), and cytoplasmic domain, (semaphorin) 6A)
- Shtn1 (shootin 1)
- Slc16a7 (solute carrier family 16 (monocarboxylic acid transporters), member 7)
- Slc6a7 (solute carrier family 6 (neurotransmitter transporter, L-proline), member 7)
- Smyd2 (SET and MYND domain containing 2)
- Sqle (squalene epoxidase)
- Src (src proto-oncogene, non-receptor tyrosine kinase)
- Stard4 (StAR related lipid transfer domain containing 4)
- Tekt5 (tektin 5)
- Tmem160 (transmembrane protein 160)
- Tmem35a (transmembrane protein 35A)
- Trmt9b (tRNA methyltransferase 9B)
- Ttc39b (tetratricopeptide repeat domain 39B)
- Ttpal (tocopherol (alpha) transfer protein-like)
- Uqcrb (ubiquinol-cytochrome c reductase binding protein)
- Wwp1 (WW domain containing E3 ubiquitin protein ligase 1)
- Xiap (X-linked inhibitor of apoptosis)
- Xist (inactive X specific transcripts)
- Ypel2 (yippee like 2)
- Ypel5 (yippee like 5)
- Zbtb34 (zinc finger and BTB domain containing 34)
- Zfyve28 (zinc finger, FYVE domain containing 28)

Down-regulated or lower (26):
Reps2 Herc3 Map4k3 Rbfox1 Frmpd4 Chl1 Ryr2 Gria1 Lrrtm4 Nos1ap Gng2 Adcy2 Cenpv Arhgap5 Mpped1 Elmod1 Ntrk3 Setbp1 Nfib Etl4 Shank1 1700025G04Rik GM26848 Nap1l5 Csrnp3
Zmynd8

Gene set: Mouse 137 L2 IT ENTl
